Organism: Homo sapiens
Source: Harmonizome dataset GeneRIF Biological Term Annotations
Set type: biological term
Association: gene-biological term associations from literature-supported statements describing functions of genes
Measurement: association by literature curation

Genes (319):
ABCA4, ADGRA2, ADIPOQ, ADORA1, ADRB2, AGER, AGRP, AGTR1, AKT1, ALOX12, ALOX15B, ALPL, ALPP, ANG, ANGPT1, ANGPT2, APAF1, APC, APOA5, APOE, APP, ARID5B, ASIP, ATF3, ATG16L1,
ATM, AVPR2, BCHE, BCL11A, BCL2, BDNF, BECN1, BGLAP, BIRC5, BMP7, CASP3, CASP8, CAT, CCL2, CD14, CD24, CD34, CD4, CD44, CD82, CD99, CDH1, CDH13, CDK6, CDK8,
CDKN1A, CDKN1B, CEBPA, CETP, CFH, CFTR, CLDN1, CNR1, COL18A1, COL3A1, COMP, CREBZF, CRP, CSF1, CSF2, CSK, CST3, CTNNB1, CXCL10, CXCL8, CYLD, CYP1B1, CYP2B6, CYP2D6, DAP,
DAP3, DDX5, DEFB103B, DICER1, DKK1, DOCK10, DRD2, E2F1, E2F4, EGF, EGFR, ENG, ERBB2, ESR1, ESR2, ESRRA, ESRRG, ETS2, EZH2, FASLG, FGF23, FGFR3, FLG, FLT1, FLT3,
FMR1, FOXD3, FOXG1, FOXM1, FOXP3, FRZB, FSTL1, FTH1, FTL, FTO, FURIN, FZD10, GCG, GCKR, GDF15, GHRL, GIP, GPT, GREM1, GRM8, GSTM1, GSTT1, HAMP, HAS1, HAS2,
HAS3, HDGF, HLA-A, HPGD, HRH4, HSPA1A, HSPA5, HSPG2, HTR2C, HTR7, HTT, HYAL2, ICAM1, ID1, IDH1, IFNL3, IGF1, IGF2, IGFBP1, IGFBP2, IGFBP3, IL10, IL17A, IL1RN, IL23A,
IL2RA, IL4, IL6, INHBB, JAK2, JUN, KCMF1, KDR, KIR2DL2, KIR2DL3, KLK3, KRAS, KRT8, L1RE1, LAPTM4B, LCAT, LEP, LEPR, LORICRIN, LPA, LPL, LTA, LUM, MACC1, MACROH2A1,
MAPK14, MAPT, MBD2, MBD4, MBP, MC1R, MC3R, MC4R, MCL1, MDM2, MDM4, MET, MGMT, MIR101-1, MIR107, MIR128-1, MIR130B, MIR132, MIR138-1, MIR148A, MIR16-1, MIR181A2, MIR181B1, MIR181B2, MIR191,
MIR196B, MIR198, MIR199A1, MIR199A2, MIR21, MIR210, MIR29A, MIR34A, MIR497, MKI67, MLH1, MMP2, MMP9, MPO, MTHFR, MTNR1A, MTNR1B, MUC4, MYC, MYO18A, NFKB1, NKX2-1, NME1, NOD2, NOS2,
NOTCH1, NPM1, NPPB, NPY, NQO1, NR1I3, NR3C2, OPN1LW, OPN1MW, OXT, PAWR, PDCD4, PDGFRB, PGR, POMT1, PON1, POU3F2, PPARA, PPARG, PRAME, PRKCD, PRKCH, PRKN, PRL, PRNP,
PROC, PROK1, PTAFR, PTEN, PTGS2, PTH, PTK6, RARA, RASSF1, RB1, RBM3, RECK, RELA, RELB, RETN, RHO, RNLS, ROCK1, RORA, RORC, RRM2, SAA1, SCARA3, SELE, SERPINA12,
SERPINE1, SFTPC, SHBG, SIRT1, SKP2, SLC2A1, SLC30A8, SLC6A3, SLC6A4, SLC7A5, SNAI2, SOD2, SOST, SPP1, STAT3, TCF7L2, TCL1A, TF, TFPI2, TGFB1, THRB, TLR6, TMEFF2, TMSB10, TNFRSF11B,
TNFRSF13C, TNFSF10, TNFSF13, TNNT2, TOP2A, TP53, TRPM7, TSHR, TTF1, UCHL1, VCAM1, VDR, VEGFA, VEGFC, VHL, VKORC1, VPS4B, WNT5A, YY1

Gene list: inverse
